BSPRY
Homo sapiens, Enrichr library BioPlex 2017

Set type: proteins that physically interact with the named protein or belong to its complex
Resource: http://bioplex.hms.harvard.edu/

Genes (20):
BACC1, BTBD9, CENPH, CEP55, DEAF1, FEM1B, HAUS1, HAUS4, HSBP1, KLHL23, MBLAC2, NCS1, OSBPL1A, RAB11B, RNF135, RUNX1T1, SEMG1, SEMG2, TMF1, USP4
